Set: glioma cell
Species: Homo sapiens
Database: Harmonizome dataset TISSUES Curated Tissue Protein Expression Evidence Scores
Description: A tumor cell originating in the neuroglia of the brain or spinal cord. (BRENDA Tissue and Enzyme Source Ontology, BTO_0000526)
Set type: tissue
Association: protein-tissue associations by integrating evidence from manual literature curation
Measurement: association by literature curation

Genes (159):
VCPKMT, BLTP2, TBC1D24, TNFRSF19, APH1A, CHD6, CELF3, PRRG1, CARD9, ZIC4, NXPE3, TRIM47, STRBP, AMOTL2, VEGFC, APH1B, IKBKG, WDR62, CIZ1, BCL2L13, CWF19L1, CCDC25, ELAVL2, VCAN, TYW5,
CAPN2, NLRP11, ANO2, SPRED1, CENPU, MAK, GALNT14, CD44, KHSRP, PGAM5, RTBDN, CDKN3, TPD52L2, UBAC1, CLU, DCD, SGK1, AIPL1, CNTNAP3B, NUDT6, PHF20, PDCD4, UNC119, XPO5, METTL2B,
UBR7, NRL, EPB41L5, AIF1, HYOU1, UQCC6, RFX4, TMEM145, AFG1L, GPBP1, DNAJB11, PHAX, KIF4A, RIN1, SCG3, DCLRE1B, BAP1, SPC24, POU5F1B, GEMIN7, RBP3, CAMKV, LRRN2, DDX56, RAX,
GSG1, APRT, HM13, CEP85, TMED1, NBL1, JKAMP, MMD2, DXO, PCLAF, ANGPTL7, NDUFB9, SRRM4, KCNMA1, PRKAG1, VTI1B, CDK15, AACS, MOAP1, C19orf47, PPP1R3B, FAM234A, UBE2Z, EGLN3, GLIPR1,
PATL1, CDHR1, VCP, TRIM24, DDX1, DPP9, SPRED2, ZCCHC17, FGF9, CDK5RAP1, CD14, PACC1, TTC41P, CTPS2, FABP12, PIGQ, SDF2, AHCTF1, HNRNPA2B1, CEP83, ABCC6, TP53, SLC4A11, TRIM29, RELT,
SETX, CAMSAP3, NT5DC2, ZNF124, YY1AP1, UBE2F, RNF13, POC1A, PROM1, PRDM2, RSPO4, HIF1A, MAP4K4, CDK13, CUEDC2, NR2E3, FAHD1, ZNF195, MACROH2A1, CCDC28B, TMEM102, CCL2, KIF13A, GAPDH, HECTD4,
SLC46A1, ATP5F1A, EEF2K, TNC, NOS2, ZNF74, TRAF4, PTPRF, PTBP2
